Cell type: Ovarian germ stem cell, Ovary
Species: Homo sapiens
Database: CellMarker 2.0
Cell Ontology: CL:0000034
Papers: Dynamics associated with spontaneous differentiation of ovarian stem cells in vitro. Journal of ovarian research 2014 (PMID 24568237)
Tissue: Ovary
Condition: normal

Marker genes (1):
- POU5F1 (POU class 5 homeobox 1): reported as OCT4; experiment (PMID 24568237)
